Phenotype: decreased inflammatory response
Species: Rattus norvegicus
Database: Rat Genome Database, Mammalian Phenotype annotations
Description: less than expected response to injury, infection, or insult
Identifier: MP:0001876
Synonyms: reduced inflammatory response
Parent terms: is a abnormal inflammatory response

Genes whose perturbation gives this phenotype (1):
- Adora2b (adenosine A2B receptor): PMID:26385692
